Organism: Rattus norvegicus
Source: Rat Genome Database disease ontology annotations
Evidence codes: ISO sequence orthology

Genes annotated directly (1):
- Spop (speckle type BTB/POZ protein): ISO from OMIM; ISO from ClinVar PMID:25741868

Disease: Nabais Sa-de Vries Syndrome, Type 1
Identifier: DOID:9001256
Synonyms: NEDMIDF; neurodevelopmental disorder with microcephaly and dysmorphic facies; NSDVS1
Parent terms: is a microcephaly; is a Facies; is a Neurodevelopmental Disorders
